Organism: Homo sapiens
Source: Enrichr library GO Biological Process 2026
Set type: genes annotated to a Gene Ontology biological process
Resource: http://www.geneontology.org/

Genes (11):
- SCN10A (sodium voltage-gated channel alpha subunit 10)
- HTR1A (5-hydroxytryptamine receptor 1A)
- STC1 (stanniocalcin 1)
- PDZK1 (PDZ domain containing 1)
- WWP2 (WW domain containing E3 ubiquitin protein ligase 2)
- CHRM1 (cholinergic receptor muscarinic 1)
- CLDN10 (claudin 10)
- CALHM1 (calcium homeostasis modulator 1)
- RAB11B (RAB11B, member RAS oncogene family)
- PXK (PX domain containing serine/threonine kinase like)
- CA2 (carbonic anhydrase 2)

Gene list: Regulation of Monoatomic Ion Transport (GO:0043269)
